GWAS Catalog 2025
Organism: Homo sapiens
Source: Enrichr
Each entry lists genes mapped to variants associated with a trait.

## MAJOR DEPRESSIVE EPISODE TREATED WITH ELECTROCONVULSIVE THERAPY
Genes: ENPP2, HLA-C, MROH9, ADGRL2, CEMIP2, BAZ2B, ATP13A4

## RESPONSE TO PLACEBO TREATMENT IN CHILDHOOD ASTHMA (FVC CHANGE)
Genes: SMOX, AMZ1, DGKB, ARRDC4, RELN, KCNJ6, KATNIP, KIF1A

## RESPONSE TO SIMVASTATIN TREATMENT (PCSK9 PROTEIN LEVEL CHANGE)
Genes: CFAP44, GPR31, CNGB3, GABBR2, PDLIM5, SPANXN1

## GUT MICROBIOTA RELATIVE ABUNDANCE (PREVOTELLA)
Genes: DSCAM, SPRING1, MAPK8IP2, CDH13, GAS7, GTF2H3

## DIABETES IN RESPONSE TO ANTIHYPERTENSIVE DRUG TREATMENT (TREATMENT STRATEGY INTERACTION)
Genes: TLR10, TLR1, THADA, PLEKHH2, TLR6

## EMOTIONAL LABILITY IN ATTENTION DEFICIT HYPERACTIVITY DISORDER
Genes: PRSS37, ADGRL3, IFT43, PARP11, ISL1, ERAP1, FOXK1

## TACROLIMUS TROUGH CONCENTRATION IN KIDNEY TRANSPLANT PATIENTS
Genes: ZNF789, ATP5MF, CPSF4, PTCD1, TRIM4, CYP3A43, CYP3A4, ZKSCAN5

## BREAST MILK FATTY ACID COMPOSITION (MATERNAL GENOTYPE EFFECT)
Genes: ATP8A2, ZNF804B, COG3, FADS1, SNX29, SFXN5, DIAPH3

## MDD (MTAG)
Genes: TRAF3, SPTBN2, METTL15, PIK3C3, MEGF11, FOXP2, HS6ST3

## SUPERIOR TEMPORAL SULCUS BANKS VOLUME
Genes: GRID1, RPGRIP1, AP1G1, NGEF, SGCD, TOX, TAFA1

## DEEP OVARIAN AND/OR RECTOVAGINAL DISEASE WITH DENSE ADHESIONS
Genes: NAALADL2, NFE2L3, ID4, WNT4, LAMC3, CDH20, FOXP2

## RESPONSE TO COGNITIVE-BEHAVIOURAL THERAPY IN ANXIETY AND MDDS
Genes: TBCD, ENOX1, ZNF750, EPSTI1, METRNL, DNAJC15, IGSF11

## BONE MINERAL DENSITY (FEMORAL NECK) IN INFLAMMATORY BOWEL DISEASE
Genes: PARM1, BUD13, PLXNA4, SLC22A23, KANK1

## LEFT VENTRICULAR OBSTRUCTIVE TRACT DEFECT (INHERITED EFFECT)
Genes: MGAT4A, ASB15, P2RX4, FLI1, KCNMB2, CAMKK2

## ACUTE LYMPHOBLASTIC LEUKEMIA IN CHILDHOOD (B CELL PRECURSOR)
Genes: CEBPE, ARID5B, PIP4K2A, GATA3, ELK3, CDKN2A, LHPP, IKZF1

## AMYOTROPHIC LATERAL SCLEROSIS (C9ORF72 MUTATION INTERACTION)
Genes: DYRK2, SEC16B, REEP2, EGR1, CAND1

## METHOTREXATE PHARMACOKINETICS (ACUTE LYMPHOBLASTIC LEUKEMIA)
Genes: LRMDA, MTUS2, SLCO1A2, GLIS3, SLCO1B1

## CROHNS DISEASE-RELATED PHENOTYPES
Genes: PHLDB2, LY75, MAGI1, TAGLN2, CLCA2

## EARLY CHRONIC OBSTRUCTIVE PULMONARY DISEASE IN NEVER SMOKERS
Genes: LINGO2, TNFSF15, HTR1B, TBL1XR1, NFKBIL1, HLA-DQB2

## ALCOHOL USE DISORDER (DEPENDENCE AND PROBLEMATIC USE SCORES)
Genes: ADH1B, METAP1, ADH6, SLC39A8, KLB

## BREAST MILK FATTY ACID COMPOSITION (INFANT GENOTYPE EFFECT)
Genes: ATP8A2, ZNF804B, COG3, FADS1, SNX29, DIAPH3

## LEFT VENTRICULAR OBSTRUCTIVE TRACT DEFECT (MATERNAL EFFECT)
Genes: HIVEP3, FRAS1, PKD1L2, AFAP1L2, CFAP43

## SCHIZOPHRENIA, SCHIZOAFFECTIVE DISORDER OR BIPOLAR DISORDER
Genes: MAD1L1, HLA-C, ITIH1, SDCCAG8, CSMD1

## PLASMA FREE AMINO ACID LEVELS (ADJUSTED FOR ONE OTHER PFAA)
Genes: GLS2, CPS1, PSPH, ASPG, PRODH, PKD1L2, SLC7A2, PAH

## DECLINE IN GLUCOSE METABOLISM IN POSTERIOR CINGULATE CORTEX
Genes: VPS53, TBC1D8, CDH23, HLA-C, TYW1, PHACTR1, PPP4R3A

## LIVER FIBROSIS IN PEDIATRIC NON-ALCOHOLIC FATTY ACID LIVER DISEASE
Genes: ACTR5, ETS1, RAB37, IL18RAP, SDK1

## LATERALITY IN NEOVASCULAR AGE-RELATED MACULAR DEGENERATION
Genes: ARMS2, FSHR, GTF2A1L, LHCGR, STON1, HTRA1, LHFPL6

## MIDDLE CHILDHOOD AND EARLY ADOLESCENCE AGGRESSIVE BEHAVIOR
Genes: GRIA1, OPCML, CNTN4, LRRTM4, ASB4, COL13A1

## MECONIUM ILEUS IN CYSTIC FIBROSIS
Genes: SLC26A9, TARS1, ATP12A, CEBPB, PRSS1, SLC6A14

## CONDUCT DISORDER (MATERNAL EXPRESSED EMOTIONS INTERACTION)
Genes: RBFOX1, PPM1K, RIT1, ZBTB16, SLC6A1, MFHAS1, ADH1C

## SMOKING CESSATION IN CHRONIC OBSTRUCTIVE PULMONARY DISEASE
Genes: VEPH1, CCNL1, ATXN7L1, CDHR3, KCNMA1

## BIPOLAR DISORDER AND EATING DISORDER
Genes: FXR1, CADM3, NRG3, RYR2, NALCN

## WHITE MATTER INTEGRITY (BIPOLAR DISORDER RISK INTERACTION)
Genes: LPP, AGL, CAMK2D, ADAMTS9, FRRS1

## SEVERE MALARIA (ADJUSTED FOR SICKLE CELL VARIANT RS334)
Genes: MYOT, TREML4, IL12RB2, ZNF536, NALF1, IL23R, KLHL3, CSMD1

## RESPONSE TO ANTIDEPRESSANTS AND DEPRESSION
Genes: UBE2H, SLC4A8, SCN8A, NRF1, ERRFI1, CDH8, NDC1

## TOTAL CHOLESTEROL LEVELS IN HDL
Genes: ACAA2, MYO5B, LIPG, ANGPTL4, LCAT, VPS4A

## NON-RESPONSE TO CITALOPRAM OR ESCITALOPRAM AND DEPRESSION
Genes: TLE3, FOXF2, FOXC1, CORO1B, GPR152, CSTF3, RPLP1, CSE1L

## OBSESSIVE-COMPULSIVE DISORDER OR AUTISM SPECTRUM DISORDER
Genes: IMPA2, PCDH18, FUT9, TUBB3, PTH2R, DDAH1, DRAXIN, MC1R

## SCHIZOPHRENIA, BIPOLAR DISORDER AND DEPRESSION (COMBINED)
Genes: ADM, NPAS3, ANXA1, IFT88, MYO18B

## LEVODOPA-INDUCED DYSKINESIA IN LEVODOPA TREATED PARKINSONS DISEASE
Genes: ADAM10, CBFA2T3, EXTL3, TMEM158, LRPPRC, GALNT14, SCGB1D4, TMEM132C

